Organism: Homo sapiens
Source: GenCC gene-disease validity submissions

Genes (1):
- SOX10 (SRY-box transcription factor 10): definitive (autosomal dominant, Ambry Genetics); definitive (autosomal dominant, ClinGen) PMID:9425902 PMID:9462749; definitive (autosomal dominant, Laboratory for Molecular Medicine); strong (autosomal dominant, PanelApp Australia) PMID:23643381 PMID:24845202

Disease: Waardenburg syndrome type 4C
Identifier: MONDO:0013202
